16166618-SuppTable2
Homo sapiens, Harmonizome dataset GeneSigDB Published Gene Signatures

Study: PMID:16166618
Link: http://genesigdb.org/genesigdb/signaturedetail.jsp?signatureId=16166618-SuppTable2
Set type: PubMedID
Association: gene-PubMedID associations by PubMedID of publication reporting gene signature
Measurement: association by data aggregation

Genes (7):
AKAP13 CDK11A E2F3 FAM13A PPP1R10 RBL2 UPF3A
